KYSE-520
Homo sapiens, Enrichr library DepMap WG CRISPR Screens Sanger CellLines 2019

Set type: genes whose CRISPR knockout reduces the fitness of a cancer cell line
Resource: https://depmap.org/

Genes (235):
CXCL2, TBL1XR1, WDR73, TRIM48, KRTAP5-3, POLR1G, DPY30, HSCB, TUBA3D, ZNF593, DNM1L, PRKRA, WDR7, EAPP, HIKESHI, NOLC1, UBA6, ARFRP1, GSTA5, CTAGE9, INTS12, DNAJB6, XAGE3, RGPD2, TTF1,
NACA, COG3, CHCHD3, FXN, MPRIP, ACTB, H2BC5, C12orf75, VRK1, CPSF4, NSMCE2, AIRIM, METAP1, TPRKB, ZNF486, POTEE, ZNHIT3, FAM86C1P, NOC3L, SMS, SFSWAP, AIFM1, SUCLA2, CD8B, ZNF143,
RIC1, INTS5, TPI1, GPSM3, KIF20A, VPS37A, PRDM10, NOTCH2NLA, SNRPC, KRTAP10-9, IFNA21, UBE2N, IREB2, ZNF705D, HMGCLL1, SLC2A1, LGALS9, ICE2, GFER, CCNL1, GOLT1B, UBA5, STRADB, RPN1, SASS6,
BRAP, SLC25A38, UBIAD1, RNF4, SUGT1, COX20, DSTN, GTF3C5, ACTR1A, ZC3H18, MIS18BP1, DDX11, OGDH, RPN2, DHPS, H2AC4, IGLON5, BARD1, IPO7, KRTAP5-5, ADAR, ACER1, HK2, RPL10, NFYB,
CCAR1, RAD52, RBM10, RTCB, OSBP, POLR1D, FABP5, MOB4, RGP1, FKBP9, H2AC12, NFE2L3, PRP4K, CRIPTO, SPRR1B, CMC1, SPRR2G, H2AB1, ELP5, SRP14, SKA3, KLRC2, SHQ1, GNB1L, DHRSX,
CTAG1B, PPP4R2, TMEM230, TUBG2, NOP9, POLR1E, UQCRH, VPS45, ASH2L, CD3D, BMPR1A, PRB4, LSM10, PSG2, DAP, COX19, KRT83, DDX51, MT1HL1, ELP2, DYNLL1, TOR1AIP2, BRI3, FRG2C, ARPC3,
GAR1, TSEN2, HSPD1, DRD5, LRRC37A3, NOC4L, TOE1, DPAGT1, VPS53, PLA2G10, FOSL1, ORC3, NSMCE3, UFC1, NOP53, RRP36, NSMCE4A, SLC25A28, NT5DC1, ACO2, GPI, FTSJ3, NOP2, C2orf76, ZNF141,
KRTAP9-6, SRP72, NUMA1, LLPH, PTMS, WDR55, CNTNAP3B, SLC25A5, NDOR1, FAF2, GTF2H2, DEFB4A, H2BC21, FAR2, GEMIN2, IFNL2, NAA25, ATP5MC2, HEPN1, HNRNPF, UBE2G2, TELO2, GFPT1, DOHH, TVP23C-CDRT4,
ZMAT2, PNISR, KRTAP9-2, GAPDH, RTTN, HAPSTR1, DHX33, NONO, ZMAT5, ITGB1, BRD7, CHORDC1, HIGD2A, HNRNPM, TNPO1, AVPR1A, TAF2, H2BC12, EIPR1, VPS72, MIX23, SVBP, MED29, TGIF1, MMS19,
FLII, HUWE1, ADAT3, AMD1, KRTAP5-8, PRAC1, H2BC26, TIMM29, ALG13, TAMM41
